Organism: Mus musculus
Source: TFLink, small- and large-scale evidence (part 1 of 4)

Targets (11464):
Dhx8, Stk3, Fgd2, E130114P18Rik, Clcf1, Cst3, Trub2, Dok6, Fdxr, Helq, Kcnk3, Cactin, Exoc2, Plekha1, B4galnt4, Nfib, Cenpm, Rab2a, Utp23, Asb6, Pomgnt2, Stambp, Gm11175, Krtap22-2, Fbxl18,
Snip1, Cse1l, Specc1l, Amigo1, Ccsap, Camk1d, Zfp329, Leprot, Icos, Bdp1, Ap3d1, Zfp809, Crtc3, Dynlrb1, Adrb1, Smyd3, Ptgs1, Slc25a42, Gas7, Gm19684, Atg4c, Lgals9, Zscan29, Phf11, Lrif1,
Cox7a2l, Jak2, Syt9, Sh3bp5l, Prkag2, Srpk1, Gpx1, Ralgds, Pierce2, Tbl1x, Cenpn, Nlrp3, Ndufa12, Dennd11, Nsmce1, Mark3, Stim2, Taf4b, Adam11, Brdt, Lmbr1, Raet1d, Gch1, Yars1, Grip1,
Vdac3, Kalrn, Slc25a24, Zbtb9, Mcm6, Lrrc4c, Rnd2, Mtmr10, Gzmm, Afap1, Cd300lf, Zfand2a, Snhg11, Chmp3, Rbm39, Agrn, Calm1, Tbc1d10b, Rhoa, Mettl25b, Gm10604, Srxn1, Aass, Nphp1, CN725425,
Gdap1l1, Lrrc42, Sfmbt2, Ski, Plcd3, Sat2, Gk, Haus4, Smarcd2, Art5, Creb3l3, Slc32a1, Rell1, Zbtb24, Fkbp1b, Abtb2, Rrp7a, Sec16a, Man1c1, Tes, B4galt2, Fam3a, Psmb8, Mapk15, Tspyl3,
Serpini1, Traf6, Rab33a, Tmem97, Ppp2r1a, Rnf144b, Nckipsd, Tgfbi, Myadml2, Rnaseh1, Epb41l3, Man1a, Trim30a, Isyna1, Eif5, Arih2, Arfgef2, Mbnl1, Tbc1d15, Stx18, Plbd1, Kcnh2, Caly, Lclat1, Ntng2,
Cog3, Prkar2a, Atp6v0a1, Hmgn1, Scn1b, Abca17, Map3k10, Prtn3, Gtf3c3, Elmod2, Tpi1, Sfrp4, Gm26938, Or5ak20, Cbl, Helb, Ninj2, Abca8b, Tmem38a, Ppp1r3b, H2-Q10, Adipor1, Stard6, Mycbp, Arhgef2,
Il6, Igsf8, Rbm34, Thap11, Amer1, Ate1, Ptpn5, Kpna4, Pabpn1, H2ac8, Flywch2, Fuca1, Pag1, Actr3, E2f8, Zfp523, Lifr, Ccn4, Dvl3, F2, Shcbp1l, Angptl8, Icam2, Ncoa5, Lbh,
Daglb, Srsf7, Abl1, Gspt1, Osbpl9, Tspan14, Usp10, Tenm4, Ccdc61, Adam22, Vps35, Pdcd10, Gid8, Fbxl20, Cmas, Ap5b1, Ptpn22, Cyp2e1, Pcbp3, Erbb3, Chtf8, Akr1b7, Ctr9, Chst10, Trak2,
Hoxb2, Ap2b1, D630036H23Rik, Irf2bp2, Noazfp, Fhod1, Mllt11, Hnrnpl, Rps23rg1, Misp3, Slc10a6, Acsl5, Taf6l, Pxdn, Gfra1, Cyp17a1, Glrx2, Brpf3, Qsox1, Ifi47, Snrpd3, Ctu1, Zbtb40, Bcl2l12, Acss1,
Des, Mrpl36, Zkscan5, Slc30a3, Zfyve19, Rnf40, Spout1, Efnb2, Ptpdc1, Bbox1, Acat1, Nckap5, Btbd3, Uqcc4, Chst11, Trmt5, Arhgap20, Ten1, Zfp703, Gnptg, E130116L18Rik, H2-M10.2, Gm14410, Zfp784, Sec24c,
Lrrc46, Ccdc92, Map4, Ap1b1, Ccdc28b, Castor2, Tsnax, Bax, Mapk8, Sf3b4, Ssbp1, Txnrd2, Csnk1g3, Rnf44, Sgpp1, Hhex, Pira13, Ablim1, Stard3, Wnt5b, Prkcd, Baiap2l1, Qdpr, Itpr3, Tdrd7,
B4galnt1, Tiam1, Ccdc159, Arsa, Gm20458, Gpr137, Tubgcp3, Cpeb1, Eif4e3, Ybx1, Smg8, Cyp46a1, Rnf168, Ifitm7, Proser3, Rab33b, Ppid, Bcl2l13, Ascc1, Eif2b5, Npsr1, Prss38, Gss, Rpl18a, Nr5a2,
B230307C23Rik, Kif20b, Polr2c, Tmsb15l, Slc15a5, Gm9776, Prrc2b, Hsf2bp, Tmem106b, Tsc22d3, Eif2d, Pde10a, Adamts1, Creb1, Rab18, Foxc1, Klhl38, Sdf2, Ddx20, Mcam, Nudcd3, Fen1, Eif1a, Tmcc3, Hipk3,
Mri1, Esco1, Grk2, Ildr1, Tax1bp1, Filip1l, Tulp2, Cpne5, Cdiptos, Zfp429, Zfp667, Psmb7, Slc25a10, Ackr3, Adam3, Snx5, Eps8, Mtres1, Ccl25, Zfp747, Map2k2, Nkain4, Blvra, Cabin1, Ptpn4,
Gramd1a, Pds5b, Tspyl4, Mxd3, Fam168b, Cog1, Slc1a5, Mtnap1, Zfp467, Naaa, Kyat3, Phip, Dcaf4, Slc35a1, Gjd3, Fmo1, Ect2l, Gm9949, Pnma8b, Mesd, Isl1, Sh3bp2, Tlcd1, Pank2, Ces2e,
Abhd12, L3mbtl2, Syde1, Polr2a, Rab3gap2, Slc22a15, Krtap6-3, Tti2, Ttll8, Fanca, Lims2, Nploc4, Map3k9, Ergic3, Kpna2, Ipo8, Neurl3, Cenpt, Armc1, Anapc10, Lonrf1, Arhgap33, Zfp65, Gfi1b, Gpam,
Tada2a, Os9, Paip2, Hgsnat, Ndufaf1, Fbxl17, Pcp4l1, Coq9, Adnp, Emc7, Pdlim2, Copg2, Atp1b2, Tmem198b, Glipr1, Zc3h13, Ppp1r37, Mlxipl, Ctsb, Dcaf17, Cmc2, Metap2, Wbp1, Tfam, Hmga2,
Rragd, Ngrn, Bphl, Atg4b, Ccdc112, Kcnip4, Mrpl2, Asb15, Plcl1, Slc22a20, Ift70b, Akr1c13, 1700003F12Rik, Xrra1, Taldo1, Rheb, Zfp148, Tmem168, Phospho2, Epdr1, Arhgef39, Sde2, Ttpal, Gtf2i, Dock10,
Dglucy, Timd2, Plekhm1, Fbxo48, Abcc2, Ttc8, Top6bl, Ccdc86, Tlcd3a, Leng1, Med31, Plod3, Socs4, Btc, Hspbp1, Scml4, Mecp2, Mrps25, Ddx31, Rspo1, Chuk, Rasd2, Lrrc26, Phf2, Exoc5,
Pde7a, Mcub, Manbal, Antkmt, Trim28, Prnd, Nudt6, Zfp281, Ccdc127, Eif3l, Vdac2, Hnrnpdl, Srsf10, Rab23, Ctdspl2, Ctsc, Tank, Mcu, Sdsl, Gm10717, Gtpbp4, Pomc, Pms2, Ikbke, Eif2a,
AW554918, Iftap, Celsr3, Tmub1, Maml1, Flii, Kctd17, Fgd6, Mmab, Tcte2, Mgat4a, Polr2e, Derl3, Pin4, Syt5, Cr2, Bad, Dcph1, Rassf2, Lemd1, Uvssa, Snrnp35, Zc3h15, Fbxo38, Csf1,
Eif3c, Armc6, Kdm5b, Spn, Pmm1, Wdr43, Kcnt1, Prdm5, Pnpt1, Pym1, Aatk, Psrc1, Eif4b, Slc4a3, Ift38, Mga, Ncoa7, Ark2n, Vps26a, Cul3, Gna15, Cldn7, Dmxl2, Smad1, Adcy9,
Ankrd34b, Dlst, Slc45a4, Smim30, Fbxl13, Tbc1d5, Sec24a, Efhd2, Cklf, Gmnn, Alox8, Relb, Slc26a2, Nt5m, Arhgap15, Abcc10, Ttc14, Syngr2, Ndufb6, Trabd2b, Mrps21, Usp19, Ran, Itih5, P2ry6,
Stk35, Spin1, Lpar6, Gabarapl2, Swap70, Galnt3, Plekhj1, Prxl2a, Crp, Myorg, Vamp2, Igdcc3, Dnttip1, Tecr, Ywhaz, Inpp5d, Ift43, Mrps28, Ppm1d, Gchfr, Mcm4, Ppie, Ift54, Tmem202, 4930535I16Rik,
Zfp961, Rbm28, Snx20, Lcorl, Gpr18, Impdh2, Trmt61a, Fancf, Syngr1, Ang, Rpusd3, Ube2q2l, Rnf103, Narf, Atad2, Bbs7, Ano7, F11r, Pip5k1b, Tubb5, Pex5, Telo2, Spats2l, Gdpd5, Fermt1,
Rbis, Rwdd3, Hcst, Rgs19, Cacnb2, Ppfibp1, Ndufs8, Kctd18, Dkc1, Ndufaf3, Trim25, Emc4, Cebpg, Plekha3, Ccdc30, Cntrl, Cfap221, Mrgpre, Prdx5, Pard3, Coa7, Nsa2, Ccnj, Cib2, Fbxo27,
Hoxa3, Abcd4, Cgrrf1, Wif1, Pdcd7, Polr2b, Psme2, Foxo3, Copb2, Hpgd, Axdnd1, Slc25a32, 9130230L23Rik, Cbln3, Top3b, Aco1, Tlnrd1, Kcnj3, Dcaf6, Ptrhd1, Yipf3, Kank3, Pole3, Ubiad1, Slfn8,
Tfpi, Tomm70a, Endov, Adi1, Gm28053, Atp12a, Rasgrp4, Rad50, Socs7, Nbea, Marchf1, Fn3krp, Rimbp2, Ddx10, Rpl7l1, Il20ra, E4f1, Rpia, Emid1, Dram1, Plaat3, Plekhg1, Gins2, Zfp354c, Nr4a2,
Gm20604, Dynlrb2, Sec61a1, Gosr2, Ctdnep1, Ints2, Ppp1r2, Fbxw5, Gm28041, Ppdpf, Ddx1, Snapc5, Wdr44, Mrpl50, Zfp58, Ppp5c, Mars2, Asb13, Stambpl1, Brix1, Adss1, Map1lc3a, Sbno2, Hmgn2, Slamf6,
Cdan1, Hmx1, Ptafr, Dtwd1, Slc6a4, Dpf3, Atp6ap2, Lnx2, Apon, Hif1a, Tmem14c, Pdzd9, Mbl1, Gucy1a2, Vcpkmt, Cfap97d1, Cyp4f14, Ly96, Sntg2, Abcc5, Birc2, Tmx2, Mag, Vamp5, Ankdd1b,
Bag5, Smurf2, Gda, Stard7, Nt5el, Samd5, Dnajc15, Baiap2l2, H2aj, Washc2, Crem, Map1a, Nme1, Ppargc1a, Sac3d1, Atf7, Slamf9, Cers4, Mast3, Vti1b, Micos13, Rasgef1c, Ccdc167, Ube2d1, Pck2,
Armc9, Polr3a, Fxyd5, Id3, Dnhd1, Psd, Rbak, Rcsd1, Vkorc1l1, Zfand4, Tcp11l1, Spib, Zfas1, Cep70, Ckb, Adgrl3, Zfp36l1, Trim2, Zfp60, Slc16a13, Pck1, Ago3, Tgfbr2, Glul, Arl4a,
Zfp975, Polr3b, Osbp, Rpl10, Pmel, Sh2b2, Sstr2, Or4c107, Slx4, Thoc6, Rpusd1, Dnajc4, Bmp2k, Trap1, Ehhadh, Megf11, Cdk8, Bfsp1, Ttll12, Ak5, Parvb, Samd4, Hook1, Rbm27, Kcnq5,
Trappc10, Arhgap25, Lmnb2, Supv3l1, Zfand3, Csgalnact2, Rap2a, Virma, Mgst2, Vps9d1, Cltc, Zdhhc23, Nek9, Ccdc57, Il1rap, Adgrl2, Utp18, Gpa33, Patj, Cisd3, C4b, Met, Wfdc17, Elovl1, Rnf227,
Gne, Nrn1, Dnai2, Ppm1l, Ccdc171, Slc6a21, Urm1, Dnai4, Mkrn1, Foxs1, Nr2c2, Snx15, Adcy5, Fabp6, Nudt9, Ssmem1, Yipf2, Rpl13a, Kpna3, Slc39a13, Ago4, Cul9, Tert, Ythdf1, Gpd2,
Mest, P4ha2, Ppp1r13b, Rfk, Klhl13, Etaa1, Gna11, Sh3glb1, Xpot, Wdr62, Kdm3a, P4ha1, Agfg2, Rhobtb2, Strada, Mpped1, Ca2, Aqp9, Hdlbp, Ppfibp2, Zdhhc9, Paip1, Igf1, Jagn1, Pmepa1,
Hebp1, 1700020L13Rik, Ercc5, Dact1, Selenoo, Cntln, Ifitm3, Lamtor1, Phf20l1, Pacsin2, Mrto4, Akap13, Apba3, Wdfy1, Tppp, Wfdc21, Tuft1, Cenpo, Slc2a5, Csrnp2, Ndel1, Pold1, Lrp10, Lacc1, Ninl,
Ccdc33, Ccdc9b, Agrp, Asph, Tmem50b, Rbm24, Nuggc, Kdelr2, Hmgxb4, Brca1, Usp16, Coro1b, Hoatz, Ggcx, Ttc27, Prps1, Masp1, Wipi2, Rps23, Gnb1l, Sphk1, Abcg4, Kctd10, Polb, Lap3,
Sorl1, Pink1, Dnajc2, Mpc1, Ngf, Serhl, 6430548M08Rik, Frs3, Sack1b, Mrpl4, Zc3h11a, Mmp21, Pwwp3a, Pi4ka, Heca, Rab31, Nfix, Sergef, Slc30a1, Cnih3, Tmem185b, Vsir, Fxr1, D930020B18Rik, Drp2,
Icam1, Nostrin, Lrch4, Uri1, Erfe, Mtmr12, Galk2, Timm13, Dync2li1, Mrpl32, Rpp25l, Ddx23, Colgalt1, Zfp367, Lias, Eef1e1, Tmem80, Lyplal1, Hfe, Zcchc3, Trim12c, Etfdh, Pbk, Tfe3, Golga5,
Wdr33, Hax1, Serpinb6a, Rab3il1, Cygb, Tdrd12, Slc25a36, Ndufa3, Gas2, Arhgdib, Lrp12, Npepl1, Gm10719, Efcab14, Zbtb20, Dlat, Cmya5, Ddt, Gatc, Or4c11, Pax2, Trbv12-2, Elob, Rasl2-9, Rcbtb1,
Brwd1, Mob2, Arfgap2, Gsto1, Slc1a6, Ankrd50, Rap1gap, Zfp707, Irf8, Snrnp40, Sult1a1, Slc16a14, Gbp2, Bpifc, Vbp1, Sarnp, Me2, Papola, Cuta, Klhl26, Ms4a8a, Bccip, Mid2, Dennd1b, Lipc,
Smim26, Apoc3, Six5, Lmo2, Aicda, Ca5b, Trim7, Sgk3, Cog4, Pcdhgb2, Kdm1b, Lypla1, Zfhx4, Nfya, Txndc11, Tmem108, Cdc42ep3, Med10, Ltk, Txnip, Sco1, Wdr25, Il1rl2, Hip1, Gfus,
Luzp2, Rpl27, Mtnd4, Ring1, Dusp5, Sgcd, Pex6, Dot1l, Agpat4, Drc2, Gm5148, Eif4enif1, Rbm33, Klhl22, Adat1, Chsy1, Cfap20, Utp11, Zfp945, Fcmr, Cdc25b, Gcdh, Tbx21, Man2b2, Mlkl,
Cd86, Trappc14, Vrk3, Vapa, Zfp512, 3110001I22Rik, Myo18b, Cd200, Slc25a47, Rgl3, Zfp248, Extl3, Ccdc40, Gm21974, Arf5, Slc66a3, Pes1, Tspyl1, Hnrnpul1, Vmn2r109, Chpf2, Trpm8, Dus3l, Kpna1, Lima1,
Slc35c1, Lxn, Dlec1, H2ac10, Nras, Pcca, Mbd4, Zc3h12d, Ankrd10, Arhgef10, Gm9958, Mtdh, Dhcr24, Usp36, Sdf4, Uggt1, Sv2a, Vsig8, Cndp2, S100a11, Zfp365, Etfrf1, Bola2, Grwd1, Gper1,
Chmp4b, Syde2, Sbds, Zyg11b, Pgpep1, Itgb4, Khdrbs1, Optn, Tfip11, Kif20a, Lysmd4, Podxl, Ccdc125, Ap1m1, Hnrnpr, Ihh, Dram2, Snx12, Depp1, Kdsr, Fancg, Sucla2, Tbc1d31, Fign, Fndc3b,
Cfap91, Gbx2, Tacc3, Ccl2, Anks3, Dsc1, Gm14325, Vhl, Ces2c, Lca5, Tbc1d10c, Proz, Tprg1l, St18, Anp32b, Tcf4, Spryd7, Hdgf, Ppp4r1, Polr3d, Slc25a5, H2bc3, Tmem167b, Ids, Pgrmc2,
Xkr9, Meig1, Ift46, Fbxo22, Mmp9, Zfp384, Exosc10, Gtf2f1, Neurl1b, Synpo2, Mapkbp1, Ip6k1, Eno4, Chst3, Ypel1, Cdh3, Ankrd13b, Nelfb, Chka, Fgg, Styxl1, Rps6kb2, Plgrkt, Cenpf, Cdc26,
Zfp952, Fabp3, Pabpc1, Fam120c, Ampd3, Sdk1, Lactb2, Fer1l5, Tspan2, Chchd6, Fzr1, Hs2st1, Pygb, Khnyn, P2rx7, Mrpl10, Wdr90, Mcoln2, Bco2, Slc25a22, Atf7ip, Hnrnpu, Vta1, Pdlim4, Klhdc4,
Cyld, Ndufs3, Cep41, Scamp5, Lama1, Ankra2, Kcnj2, Pin1, Prpf31, Coch, Zfp457, Polr3f, Tns3, Cd164, Cacng7, Asxl2, Sdr9c7, Dhx38, Pgd, Nipal1, Adamts18, Hipk1, Gsr, Adck1, Eif3i,
Opn3, Pdp1, Zfp354b, Cfap410, Zfp688, Vav3, Dennd2a, Vcl, Sgip1, Hmgcs1, Prkca, Tmem192, Gmds, Phb2, Poln, Bin2, Cnrip1, Vmp1, Larp4, Rprm, Dnajc30, Or9r7, Mre11a, Zcchc18, Eif1b,
Igf2r, Slc39a6, Cfap299, Igf2bp2, Ugp2, Mpp2, Snapc3, Qtgal, Vamp4, Fgf8, Arl14ep, Flacc1, Itgb3, Gm20517, Coa8, Calml4, Tafa1, Sfxn2, Thap1, Calca, Pigm, Hsd17b12, Cyba, Lrrc20, Gin1,
Tmem107, Mrps35, Susd4, Cpn2, Fkbp2, Fads2, Abcg8, Eno1, Mmd, Map4k2, Zfp383, Zbtb7b, Ces3b, Plpp3, Gpr12, Epm2aip1, Mocos, St8sia3, Diaph2, Fchsd1, Fam228b, Fgf9, Nubp1, Gm28051, Trmt112,
Tars2, Gatd3a, Pcif1, Dnajb6, Snx25, Grid2ip, Rtf2, Cert1, Ier5l, Zcwpw1, Mien1, Irf2bp1, Josd1, Tmem39a, Arid4b, Ube2b, 2210016L21Rik, Ncaph2, Zfp830, R3hdml, Swi5, Atp5mc3, Ric1, Scand1, Rps29,
Ccdc138, G6pdx, Kcnab3, Sfmbt1, Kti12, Chkb, Dzip3, Rrp1, Pcdh17, Myadm, Akap11, Tcerg1, Mrpl20, Gm5444, Sin3a, Vps4b, Atg2a, Inka1, Vps11, Bud23, Poglut3, Acy3, Thg1l, Ctss, Trav12-2,
Asap2, Bmp1, Raver2, Ksr1, Zfp341, Topors, Get3, Lurap1, Adgrb2, Dync1li1, Hopx, Gapdh, Hyal2, Plekhf1, Fgd5, Zbtb8os, Tmem33, B3glct, Prkar1a, Rimklb, Susd1, Spef1l, Hnrnpk, Gtf2e2, Thra,
Fzd5, Plekhm2, Mturn, Kiaa0895, Mrpl13, Acat3, Vmn2r80, Gm6034, Dcakd, Mrpl39, Mllt6, Slc9a9, Ptch2, H1f2, Grik5, Cfap57, Trip4, Slc35a2, Rpl35, Mdn1, Pmaip1, Macrod1, Chchd2, Nbr1, Chchd3,
Tfcp2l1, Nom1, Mrpl43, Ksr2, Fam3c, Polr3gl, Slirp, Anxa5, Srp72, Rcor2, Cep290, Tal1, Psmd1, Gm10447, Ptov1, Lipg, Pdcl3, Pex11g, Dlg4, Polr2i, Zbtb25, Raf1, Otx1, Ehd1, Pfdn5,
B2m, Apc, Mroh7, Stk4, Slc43a1, Lin54, Jmjd4, Nipsnap1, Cyth1, Ufsp2, Edc4, Pex11b, Gla, Cdc14a, Pdgfrl, Srrt, Nsun2, Kbtbd3, Supt3, Fip1l1, Kank1, Gfm1, Garin1b, Slc40a1, Rpl34,
Nek4, Ankrd13d, Podn, Sapcd1, Zfand5, Zfp251, Pdpn, Azin2, Pkm, Etl4, Ppm1k, Acp2, Ms4a6c, Actg1, Tsen2, Dennd1a, Ccdc9, Ndufaf4, Ide, Insl6, BC024978, Taf15, Sema4c, Rps27a, Rabggtb,
Rbm19, Or4c119, Ggta1, Tubb2a, Zkscan8, Lsm10, Glod4, Itgb1, Lzic, H2ac15, Depdc1b, Shisal1, Sik1, Slc68a2, Myo1f, Apaf1, Dcaf5, Ebf1, Gtf2b, Smim29, Cracr2a, Rras2, Mier1, Dnali1, Smpd2,
Frmd5, Elfn2, Arhgef19, Muc5b, Gm5447, Klf9, Ss18l2, Ddx49, Lrrc47, Pbx1, Tsnaxip1, Htr4, Heatr3, Slc29a2, Rps15, Nuak2, Nfatc2ip, Dusp11, Eif6, Rtbdn, Dhps, Supt7l, Tlr5, Syt3, Trmt9b,
Ddx27, Rhob, Wnk4, Taf5l, Ubn2, Il21r, Ccdc150, Ficd, Tec, Serpina3m, Bzw2, Sesn3, Parp4, Ltn1, Ssx2ip, Galnt4, Gipc2, Pofut1, Spryd4, Gan, Sumo2, Mrm3, Taok2, Dctpp1, Tbc1d2,
Ctc1, Lrpap1, Ica1, Ccng2, Exoc3l4, Mapre2, Hdgfl2, Psmd9, Rsf1, Hmg20a, Foxa3, Psma5, Vim, Ramac, Ajuba, Tdrd5, Ddias, Zbtb49, Osgepl1, H2ac21, Irs2, Sod3, Cd200r1l, Zcchc14, Serinc3,
Atrn, Atg3, Cldn3, Ciita, Tefm, Ly6g6c, Nudt14, Gm20518, Osbpl2, Dlgap5, Ppp6r1, Gng5, Pltp, Megf6, Samd13, Rab11fip1, Cyp2b10, Ddx3x, Rsph3b, Thada, Fam219b, Mro, Plppr3, Srsf9, Herc4,
Faah, Tmem161a, Dock4, Fgl1, Gm20431, Stpg4, Lcp1, Fam32a, Rplp1, Fbxl4, Mcm3, Vwc2, Slc5a11, Pygl, Bclaf1, Serpine2, Pex13, Actr10, Git2, Nrip3, Trim30b, Sapcd2, Ppfia1, Ajm1, Mdh2,
Ubr1, Txlng, Slc15a3, Nipsnap3b, Taf13, Taf7, Fam98a, Ndor1, Prrg2, Igfbp4, Plod2, Phpt1, Axl, Pip5kl1, Spcs1, Gata3un, Lrrc40, Gm17324, Cbs, Sema3f, Rmdn2, Enpp4, Tmed10, Kcp, Mrtfa,
St3gal6, Plscr1, Tcf3, Mrps18c, Decr2, Tmem68, Rab3ip, Gm10384, Efcab5, Crtap, Zfp451, Ewsr1, Efcab6, Ubr7, Mef2b, Nhsl1, Slc3a2, 4930447F04Rik, Acox1, Asf1a, Cd82, D430041D05Rik, Gid4, Rnf13, Sez6l,
Msrb2, Pacc1, Raph1, Saraf, Haus3, Tulp3, Prelid3b, Cyp2j9, Xrcc3, Tnrc6c, Arfgap1, Ep400, Mertk, Skic2, Nck2, Gatd1, Srd5a1, Mcf2l, Foxo6, Eif1ax, Acox2, Cttnbp2nl, Dcbld2, Tomm40, G3bp1,
Fam193b, Cycs, Anpep, Zfp971, Glis3, Hmgn5, Btbd1, Iglc4, Msi2, Or13c7b, Mrpl37, Oaz1, Fbxo32, Gm20390, Osbp2, Tmem181a, Ogfod2, Rpl28, Vgll4, Gpn1, Tmem127, Myzap, B4galt1, Cfhr2, Ebf2,
Wasf1, St3gal2, Ccdc43, Zfp428, Slc9a4, Epn1, Tcp10c, Ascl4, Amacr, Phrf1, Aagab, Insrr, Nrg1, Dop1b, Zfyve1, Glb1l2, Comt, Gm3336, Baz1a, Dcun1d4, Zfp423, Stau2, Efr3b, Itgb2, Eif3f,
Pcdhga11, Tmem82, Mrpl21, Nusap1, Oas3, Dpm2, Actn1, Drc12, Gm26920, Selenok, Ubqln4, Tmem38b, Acad8, Inpp5a, Denr, Far1, Nsmce3, Mtnd4l, Lyrm4, Tppp3, Klhl3, Jtb, Cimip2c, Mms19, Etv6,
Fbxo47, Zfp410, Tcp11l2, Aspa, Neu1, Plcb1, Psme3, Eif4e, Rrp15, Nab2, Eif2s3x, Atp8b1, Mpp1, Patl1, Ndufa5, Spink10, Ranbp10, Trdmt1, Paqr8, Zfp748, Dcps, Ggct, Med21, Tgfbrap1, Clba1,
Zcchc9, Raver1, Actr5, Yju2, Cpm, Yeats4, Ipo11, Frem1, Nr4a1, Basp1, Pdlim5, Tmem35b, Rnf10, Ctnnb1, Calhm2, Arhgap1, Rpl29, Fdps, Tbrg4, Arhgap19, Ahcyl2, Itgam, Ric8a, Bag3, Gm9903,
Notch1, Cdk19, Smarce1, Btbd19, Harbi1, Nkx1-1, Pls1, Topbp1, Ube4b, Sectm1b, Tcea2, Rab24, Arrdc3, Them4, Slc38a12, Zfp36l2, Efemp2, Epc1, Cpsf4, Hic2, Fbxl21, Zfp526, Nacc1, H2-DMb2, Arl15,
Scaf8, Tirap, Rps6ka1, Ccdc148, Pet117, Vmn1r222, Nucks1, Sec14l4, Mtmr4, Tmem41b, Ywhab, Pmp22, Rrh, Rab1a, Tsr3, Mrpl40, Igsf9, Tbx6, Brf1, Zfp799, Vps53, Slc25a51, Aifm3, Slc10a1, Ston1,
Gjc1, Tmem101, Smarcc2, Usp6nl, Fbrsl1, Lmcd1, Phf10, Nsd3, Grcc10, Smg7, Zfp764l1, Ankhd1, Gm42957, Tnk2, Slc35g2, Trp53bp1, Tmem218, Nmnat2, Plscr3, Uqcc5, Isoc2a, Ndufs2, Napg, Tsc22d1, Miga2,
Ier3ip1, Cidec, Actl6a, Ipo13, Ap3m1, Fbln2, Mospd2, Gm21992, Ddn, Tmod1, Dusp2, Ufsp1, Tanc2, Srsf4, Brpf1, Tmf1, Pcdh8, Tdp1, Tmc1, Fuz, Wdr59, Gm14399, Samd12, Ca7, Ralgps1,
Tent5b, Lsm5, Stag2, Washc1, Spindoc, Ppp4r3a, Acot11, Neil1, Elk4, Antxr1, Bmal1, Senp3, Mgat2, Taok3, Aard, Rpl15, Arl10, Mcrip1, Cntnap2, Otud4, Vps54, Vps8, Tbc1d8, Ttc41, Tbca,
Exosc9, Ndufaf2, Src, Gpn3, Got1, Glt6d2, Fam229b, Elac2, Mfsd8, Rrm2, Gpr137c, AU041133, Barhl1, Parp10, Tyw5, Gcat, Cab39l, Lhx9, Dynll2, Lysmd1, Klhl35, Rapgef3, Asnsd1, Septin2, Cep250,
Pxmp4, Fkbp3, Haus7, Vps33b, Dmac1, Zfp874a, Myo6, Serpina1c, Afdn, Dph5, Rab3c, Tet1, Plxdc2, Abhd15, Mtfmt, Mcee, Hes1, Cmtm3, Zfp280b, Ipmk, Cdipt, Emp1, Dennd3, Trmt11, Pank3,
Atpsckmt, Cep63, Ahsg, Dock3, Urod, Gm3625, Dbp, Nob1, Elapor1, Npw, Lig1, Rabgef1, E130208F15Rik, Gmppa, Bok, Tep1, Slc25a34, Sele, Tnfrsf13b, Ttyh1, Prkn, Cog7, Csnk1e, Sidt1, Noc2l,
Kcnj12, Ddx54, Rras, Cfap100, Napa, Cpped1, Nrros, H2-Ab1, Naif1, Tor1aip1, Supt16, Mafa, Nutf2, Pikfyve, Krt32, Tmbim1, Dux, Fam53b, Apip, Egln1, Inpp5j, Gm10160, Alox5ap, P2ry1, Eif4a2,
Ncbp2as2, Fam220a, Trim65, Esd, Dlg3, Foxd2, Or1e33, Zbtb3, Cipc, Nemf, Ighv1-36, Arhgap31, Prlr, Wdr54, Usp20, Gtf2h3, Flcn, Hamp, Trim14, Orc4, Shoc2, Per3, H2-T23, Fam168a, Nelfa,
D930048N14Rik, Sell, Arhgef15, Hipk2, Dnajb9, Nup35, Saxo2, Slc16a3, Wdhd1, Ldlrad4, Auh, Zfp770, Shd, Mtm1, Scn10a, Ice2, Nr1i2, Selenom, Kcnn1, Slc41a3, Rgcc, Pak1, Irak4, Prx, Zfp236,
Kin, Fbxo44, Dyrk1a, Trim46, Prr33, Rfx4, Fhit, Tmem268, Pcx, Zfp672, Orc2, Lratd2, Enkur, Prkce, Swsap1, Reck, Ints6l, Fcgrt, Rnf213, Gpx7, Nsmce4a, Adgrl4, Srl, Rhbdl3, Lif,
Spata20, Cct6b, Insig2, Fbxo2, Nradd, Wnt2b, Fxn, Cdk16, Cdin1, Cplane1, Epb41l5, Cgref1, Mpp3, Stk10, H1f4, Zfp787, Rnf216, Vps45, Nlrc3, Mob1b, Ntan1, C2cd4c, Chmp7, Eral1, Rhoj,
Pcsk4, Repin1, Pold3, Nsmaf, Dstn, Ythdc1, Med20, Tm4sf1, Gldn, Clpx, Cyp1a1, Chek1, Cep112, Taf1d, Dst, Gys2, Ppp1r10, Chtop, Rassf1, Psenen, Bag6, Paqr6, Map3k3, Hgfac, Dll4,
Tlk1, Tmem145, Itga4, Ikzf2, Selenof, Entr1, Prr7, Leo1, Tusc3, Evi5, Apba1, Rap1a, Serf2, Cnpy4, Tfg, Ntrk3, Gmfb, Lman1, Cenpc1, Adck2, Pigs, Bcl2a1b, Axin2, Mtpn, Stard9,
Clk4, Cers6, Mup6, Slc31a2, Nrtn, Mapkapk5, Srcap, Slc35f6, Taf8, Birc3, Ehd2, Snrpb, Resf1, Ppp1ca, Ebag9, Mst1, Spc25, Flt1, Atp5me, Tsc1, Mettl23, Map3k7, Nos3, Tnfrsf9, Acsl4,
Gpx8, BC025920, Tdp2, Peds1, Phka1, Pold2, Gm43738, Kcnab1, Snn, Tlcd2, Pde6d, Tceal1, Pabpc4, Zdhhc16, Sack1a, Ggh, Vps50, Rrp9, Catsper2, Siglec1, Bahcc1, Arl6ip4, Ptgs2, Nr4a3, Slc36a4,
Tgif1, Rrp8, Ddx46, Selenow, Kif3b, Npy, Lancl2, Faiml, L1cam, Slx1b, Tedc1, Cuedc2, Eif2ak2, Heatr1, Klhdc3, Cnih1, Rnf25, Dnajc25, Magi3, Gpx4, Akirin2, Arfgap3, Cyp3a13, Ctnnal1, Cngb1,
Mfsd2b, Timm10, Tnfrsf1a, Nudt16l1, Fam204a, Zmym4, Med11, Tmem140, Pdcd4, Nup37, Npc1, Eif4g1, Faf2, Miox, Syt7, Dtnb, Wdr81, Mras, Mybl2, Entpd3, Ccn1, Tcaim, Dnajc9, Zfp84, Nhlrc1,
Nae1, Filip1, Pcbd2, Abhd18, Stk31, Rbfox2, Pigx, Aldh8a1, Nfyb, Ptprz1, Disp1, Ensa, Intu, Rab5a, Olig2, Sulf2, Ugdh, Poc1a, Zfp282, Pnrc2, Gramd1c, Zfp239, Spns2, Gem, Pik3ip1,
Capn5, Ints5, Fzd9, Smarcad1, Sbf1, Aif1, Zfp146, Nt5c, Plat, Abhd10, Phf20, Snapc1, Tent2, Comtd1, Skp2, Dnajb1, Ptp4a3, Zfp949, Pdhb, Cdyl2, Adar, Ric8b, Eef1akmt4, Rabgap1, Yme1l1,
Cox17, Zfp719, Cenpv, Nudt1, Eef2, Hypk, Rnpc3, Cyp39a1, Nfkb2, R3hdm1, Fbxo8, Cln6, Ccdc12, Ccdc87, Pole4, Fut9, Tmem131l, Rhot2, Dis3l2, Fam221b, Parp8, Zdhhc20, Atp2b4, Ints8, Ppp1r12b,
Gramd1b, Ighmbp2, Irf5, Sars1, Snx16, Tmem8b, Hepacam2, Psma7, Dlg2, Gm10190, Parp11, Smc3, Utp6, Camk1, Ncoa6, Slc35e3, Tnfrsf14, Ttc38, Map1lc3b, Rell2, Arl3, Cd47, Foxk1, Kcnd1, Cmtr2,
Nrp2, Spdl1, Gm49342, Ttc21b, Zmym6, Zwint, Scai, Hes7, Mex3b, Taf1b, Ctbs, Dclre1a, Alb, Peak1, Psen2, Mrps15, Znrf1, Armc7, Cdc123, Cops5, Cda, Cited4, Aktip, Peli1, Fam89b,
Grin2b, Stk24, Cdkn1b, Sertad2, C2cd5, Znfx1, Angpt2, Vps37c, Btn2a2, Gm20696, Trim56, Nsd2, Ffar2, Anks1, Blm, Idi1, Ints4, Odad3, Aga, Anks6, Hmox1, Clca4a, B630019K06Rik, Dnmt3a, Qtrt2,
Srrm1, Kif5a, Slc33a1, Dmrt2, Rnf122, Gsk3a, Asb16, Sash1, Zfp442, Rab28, Ankle2, Zc3h7a, Zbed4, Atg9b, Ms4a1, Retn, Pttg1, Foxf1, Mpnd, Apex2, Herpud2, Ecd, Rrp36, Gm10722, Rint1,
Nmbr, Slc8b1, Irgm1, Pigl, Ppp1r3e, Ankzf1, Pdpk1, Mrps27, Sfxn4, Fam117b, Snrnp27, Hhip, Tigar, Tas1r3, Zkscan6, Alox5, Extl1, Thrsp, Mmgt2, Slc41a1, Maco1, Cdc14b, Hoxa7, Pigh, Rbbp4,
Errfi1, Stk39, Cdh23, Cckbr, Hmces, Otud3, Usp4, Vmn1r4, Tpst2, Uxt, Nek2, Osgep, Ints10, Phf14, Skp1, H2-T10, Hspa1a, Prss41, Cdc16, Iqgap2, AI987944, Glrb, Antxr2, Dnmt1, Gpr160,
Xpo1, P2rx6, Abi2, Def6, Stx16, Chac2, Nfyc, Jdp2, Mrps34, Sdc2, Oasl2, Zbtb4, Atr, Gjb3, Fig4, Slc1a7, Myh11, Elovl4, Katnal1, Utp14b, Katnip, Shf, Rxrb, Gmfg, 1700001O22Rik,
Edn1, Zfp943, Slc7a1, Dmac2, Ccdc83, Lasp1, Zfp960, Spmip7, Entrep1, Slc43a3, Zfp354a, Grb14, Ccr1, Eif2b1, Ldb1, Prkcz, Mrps12, Slc29a1, Zfp950, Garnl3, Ints11, Wdr45b, Pf4, Tstd2, Ube2f,
Zfp558, Dnai3, Shpk, Rack1, Aph1a, Krtap11-1, Alg6, Fam124b, Rhoh, Best1, Pald1, Pfkp, Timm8a2, Pik3r1, Tmem209, Fzd3, Ube3a, Ei24, Sptbn1, Col1a1, Cilk1, Babam2, Lair1, Btaf1, Zfp579,
Cblb, Trim47, Rps20, Nmb, Cab39, Klra2, Ammecr1, Cops9, Prss16, Gyg1, H2-T22, Cfl2, Med16, Gtf3c1, Gm26620, Abraxas2, Mrps18b, Tex2, Ptgr2, Spart, Akr1e1, Zfp128, Sod1, Chek2, Acot2,
Mtap, Rbm47, Cwf19l1, Ppm1a, Ppp2r2a, Gm9821, H2ac13, Uqcc1, Arhgap24, Prom1, Lyzl4, Rilpl1, Elavl2, Glcci1, 5730596B20Rik, Tpgs2, Map4k3, Fcnb, Onecut3, Ptger1, Gak, Strip1, Gm10699, Rad9a, Gng11,
Smc5, Eeig2, Agbl3, Ccdc186, Abi1, Paxx, Rlim, Cenpk, Sox4, Cln3, Trim50, Armcx3, Skor1, Zfp41, Bid, Phf11a, Actn4, Creld1, Unk, Slc10a3, Gkn1, Camp, Dnajc17, Pef1, Sirpd,
Ap4s1, Tbc1d24, Dclre1c, Mrps23, Mrpl47, Rab8b, Zfp455, Ttc33, Fam72a, Prss27, Epha5, Spg21, Hat1, Mrpl51, Rftn1, N4bp3, Ocln, Pex10, Wrap53, Chi3l1, Hsp90b1, Ankef1, Lrrc8c, Zfp438, Mipol1,
Nod1, Rnf214, Pcdhgc4, Tti1, Vamp3, Liat1, Nutm1, Cox19, Tmem231, Npas2, Galnt6, Nol8, Zfp652, Gigyf2, Atp13a2, Rps27, Spast, Sipa1l1, Gm10941, Itpkc, Mapkap1, Nmrk1, Trappc1, Dicer1, Casp4,
Plppr2, Gpr75, Cplane2, Nuf2, Cd200r4, Tmem42, Bri3bp, Casp2, Entpd7, Rpl21, Agpat3, Cxcl16, Mapk4, Ccdc88a, Il4, Fcgr2b, Nol6, Ankrd28, Stoml2, Lrch3, Haus1, Txlna, Zfp174, Uhrf2, Ptpre,
Abcb6, Zfp235, Tnpo1, Hpx, Rpgrip1, Dok1, Aspscr1, Poglut1, Ppp1r15a, Phf8, Pdxdc1, Taf9, Rara, Slc25a17, Ikzf4, Gucd1, Slc35d3, Hnrnpf, Srrd, Pprc1, Capn10, Tmem43, Mtf2, Acad10, Stxbp6,
Kmt2e, Mtcp1, Ctdspl, Enc1, Tctn1, Cercam, Pkn1, Fads6, Mavs, Ttc9c, Trmt13, Tepsin, Gmeb1, Zfp141, Zfp512b, Gm28043, Igf2, Ptger2, Meis2, Ppm1f, Zfp287, Spty2d1, Zfp941, Wdr82, Fas

Transcription factor: Srebf1 (sterol regulatory element binding transcription factor 1)
